Transcription factor: ZNF808 (zinc finger protein 808)
Species: Homo sapiens
Database: ChEA3 tissue library, breast
Content: genes co-expressed with the factor in samples of this tissue

Co-expressed genes (300):
SMG1P5, MYCBP2, ZNF136, KB-1980E6.2, ZCWPW2, NFKBID, CARM1LP, AC004076.7, RP11-214O14.1, UBE2V2P2, CCDC198, PABPC1P10, RP11-95M15.2, ZC3H12D, UBASH3A, INTS6P1, CTD-2560C21.1, SLC7A5P1, RSL24D1P9, SMG1P1, PRELID3BP11, AC092881.1, BNIP3P29, EI24P1, LL22NC03-24A12.9,
CRIP1P2, RP1-3E10.2, SLC11A2, CRIP1P4, CENPVL1, RP11-141O19.1, FAM133B, RSL24D1P8, SRR, RP11-746P2.3, ZNF299P, PRR23A, COPS8P2, OR7E35P, AGPAT4, AP000403.3, MTND1P9, RANP9, RP11-453D21.1, RP11-219H23.1, RPL7P28, RP11-25C15.1, GOLGA6L11P, SERPINB11, RP11-170L3.4,
RPSAP75, RP11-520H14.1, GOLGA8B, RALGAPA1, RPL7AP56, THOC2, AC017078.1, RPL7P45, RP11-444K7.8, GARIN4, ADAM24P, RP11-378J18.6, CTD-2555K7.1, TGM4, PCNX1, RP11-531F16.3, RSL24D1P11, BUD31P1, SNRPGP4, AC138517.6, RFXAP, LDHAP2, RP11-831H9.11, RBMX2P3, RP11-158N24.1,
LRRC37A11P, OR4H12P, GOLGA6L16P, CLEC9A, DYRK1B, HERC1, SMG1, AC092106.2, SIT1, HMGN1P4, SNTN, RSL24D1P3, SMG1P3, MFRP, SFMBT1, BRPF1, RP11-438P9.2, RP11-113A11.1, FLG2, DHFR2, RPSAP35, MDM4, EIF4BP4, RP11-570G20.1, INO80D,
HTR2B, ZNF525, ZNF845, RP11-90E9.1, RPL26P37, RP11-288H12.3, KB-1562D12.3, SEC24B, N4BP2L2, RP11-510M2.7, TUBB8P3, CTB-47B11.1, PHC3, FABP2, PRKG2, SMYD5, EPHB1, RP11-495P10.9, BIRC6, RP11-74C1.2, AC104978.1, RALGAPA1P1, RPL12P27, APELA, RP11-525E9.1,
IGIP, AGMAT, FFAR4, CTD-3105H18.18, RPL21P65, TSR1, DIABLO, ZBTB37, AMBRA1, XRCC6P3, ZNF619, RFK, AL022578.1, PIGBOS1, NFATC1, UQCRC2P1, RP11-94D20.1, LIAS, OR51P1P, RPL23AP94, POLN, POGLUT2P1, RIPK1, NPM1P26, PBX2P1,
RP11-646I6.3, SPICE1, GPR22, RPSAP55, RP11-175P13.3, HPS4, THAP6, MGA, RP11-698E18.1, C6orf163, SEPTIN14, TNXA, CRYZL1, AC021016.7, TIGIT, DENND4A, GGA2, MLLT10, COL6A4P2, CTD-2090I13.3, ZNF254, SMG1P4, UBN2, API5P1, BZW1P2,
RP11-159F24.2, ATM, ZFP14, XRN1, COA1, PFN1P2, MCM9, ZNF470, RC3H1, HERPUD2, HSP90B2P, VPS13B, P2RY8, RGPD8, ADAMTS17, PDXDC2P, HSPA8P6, ZNF43, GABPB2, ATAD2B, ZNF417, AC073264.10, SPAG4, RNF115, AKR7L,
SLFN11, TPT1P13, THADA, RP11-5N19.3, ZNF460, CROCCP3, ANKRD44, ITPRIPL1, CYP7A1, MAP3K2, PPM1K, TUT4, LRRTM2, CCL16, CTD-2083E4.5, ATXN7, TMIGD2, ZNF708, UBR5, ASH1L, ZNF264, AGO3, PSMD10P1, ZNF701, INTS6,
PAX4, PTCD2, IKZF3, TIGD1, CTD-2547L16.3, BLTP1, ZNF160, PABPC1P2, ZKSCAN1, ZNF250, SPDYE16, ALMS1, ZNF91, ZNF736, ZNF141, ZNF714, RP11-112N23.1, AFG2A, RP1-164F3.8, PLEKHM1P1, PABPC1P9, GDAP2, ADPGK, LYLDT1, RP11-45H22.1,
RAPGEF2, ZNF765, SMCHD1, TMEM39A, LRIG2, EEF1A1P26, RP13-585F24.1, NPIPB4, DNAJB9, XRCC6P1, ZNF451, DGKH, ZNF841, REV3L, ZNF440, PCDHGB6, NIBAN3, RP11-848P1.9, SLC25A16, ZNF587B, CRH, RBM33, OMG, MTND5P21, ZNF562,
ZNF611, JMJD1C, SHPRH, PRORY, RGPD5, CYP20A1, MORC3, CEP78, TYW5, CTD-2012J19.1, AC016712.1, ZNF329, PRR14L, SYNE2, ETF1P2, CLEC1A, CIART, SPG11, CAVIN4, ZNF518A, PTPN4, ARID2, ZNF154, ELK4, RP11-1023L17.1
